# cation binding

Organism: Caenorhabditis elegans
Source: Gene Ontology annotations
Aspect: molecular function
Further genes annotated only to more specific terms: 1119
Evidence codes: IEA electronic annotation; ISS sequence or structural similarity

Binding to a cation, a charged atom or group of atoms with a net positive charge.

Genes annotated directly (1):
- parn-1 (3'-5' exoribonuclease parn-1): enables, ISS

Genes annotated directly: enables, IEA (10):
C50B6.7, fem-2, ilkp-1, pdp-1, ppm-1.A, ppm-1.D, ppm-1.G, ppm-1.H, ppm-2, T04A8.7

Identifier: GO:0043169
Parent terms: is a ion binding
Child terms with annotated genes: AMP binding (6); thiamine binding (1); thiamine pyrophosphate binding (5); phosphatidylcholine binding (6); metal ion binding (1101); serotonin binding (2); epinephrine binding (1); norepinephrine binding (1); L-leucine binding (1); S-adenosyl-L-methionine binding (4)
